fmf
Homo sapiens, Harmonizome dataset GeneRIF Biological Term Annotations

Set type: biological term
Association: gene-biological term associations from literature-supported statements describing functions of genes
Measurement: association by literature curation

Genes (13):
- AHSG (alpha 2-HS glycoprotein)
- CTLA4 (cytotoxic T-lymphocyte associated protein 4)
- FASLG (Fas ligand)
- GHRL (ghrelin and obestatin prepropeptide)
- IL12A (interleukin 12A)
- IL18 (interleukin 18)
- LMX1B (LIM homeobox transcription factor 1 beta)
- MEFV (MEFV innate immunity regulator, pyrin)
- MIF (macrophage migration inhibitory factor)
- NLRP3 (NLR family pyrin domain containing 3)
- SAA1 (serum amyloid A1)
- SAA2 (serum amyloid A2)
- TNF (tumor necrosis factor)
